response to chloroquine
Dictyostelium discoideum, Gene Ontology annotations

Any process that results in a change in state or activity of a cell or an organism (in terms of movement, secretion, enzyme production, gene expression, etc.) as a result of a chloroquine stimulus.

Identifier: GO:1902349
Parent terms: is a response to nitrogen compound
Aspect: biological process
Evidence codes: IMP mutant phenotype

Genes annotated directly (1):
- tpp1 (peptidase S8 and S53 domain-containing protein): acts upstream of or within, IMP PMID:25540127
